Gene list: USO1
Species: Homo sapiens
Database: Enrichr library BioPlex 2017
Set type: proteins that physically interact with the named protein or belong to its complex
Resource: http://bioplex.hms.harvard.edu/

Genes (15):
- SCN2B (sodium voltage-gated channel beta subunit 2)
- TXNDC11 (thioredoxin domain containing 11)
- SNRNP27 (small nuclear ribonucleoprotein U4/U6.U5 subunit 27)
- SLCO1B1 (solute carrier organic anion transporter family member 1B1)
- CPNE5 (copine 5)
- FGB (fibrinogen beta chain)
- DDX20 (DEAD-box helicase 20)
- ZNF488 (zinc finger protein 488)
- C1orf94 (chromosome 1 open reading frame 94)
- TSNAXIP1 (translin associated factor X interacting protein 1)
- RNF114 (ring finger protein 114)
- EFNB2 (ephrin B2)
- SEMA4F (ssemaphorin 4F)
- SETD9 (SET domain containing 9)
- CYP1A1 (cytochrome P450 family 1 subfamily A member 1)
